# cellular response to growth hormone stimulus

Organism: Mus musculus
Source: Gene Ontology annotations
Aspect: biological process
Evidence codes: IEA electronic annotation

Any process that results in a change in state or activity of a cell (in terms of movement, secretion, enzyme production, gene expression, etc.) as a result of a growth hormone stimulus. Growth hormone is a peptide hormone that binds to the growth hormone receptor and stimulates growth.

Genes annotated directly (2):
- Shoc2 (Shoc2, leucine rich repeat scaffold protein): involved in, IEA
- Star (steroidogenic acute regulatory protein): involved in, IEA

Further genes annotated to more specific terms (18):
Stat5b Jak2 Cul5 Tyk2 Ptk2 Socs2 Pxn Pik3r1 Jak3 Stat6 Ghr Jak1 Gh A1bg Igf1 Rnf7 Stat5a Stat3

Identifier: GO:0071378
Parent terms: is a response to growth hormone; is a cellular response to peptide hormone stimulus
Child terms with annotated genes: growth hormone receptor signaling pathway (18)
